GO term: protein homooligomerization
Species: Canis lupus familiaris
Database: Gene Ontology annotations
Description: The process of creating protein oligomers, compounds composed of a small number, usually between three and ten, of identical component monomers. Oligomers may be formed by the polymerization of a number of monomers or the depolymerization of a large protein polymer.
Identifier: GO:0051260
Synonyms: protein homooligomer assembly; protein homooligomer biosynthesis; protein homooligomer biosynthetic process; protein homooligomer formation
Parent terms: is a protein complex oligomerization
Child terms with annotated genes: protein homotetramerization (35); protein homotrimerization (8)
Aspect: biological process
Evidence codes: IBA biological aspect of ancestor; IEA electronic annotation; ISA sequence alignment

Genes annotated directly (4):
- ATL1 (atlastin GTPase 1): involved in, IBA
- ATL2 (atlastin GTPase 2): involved in, IBA
- KCNMA1 (potassium calcium-activated channel subfamily M alpha 1): involved in, ISA PMID:8973172
- RNF112 (ring finger protein 112): involved in, IBA

Genes annotated directly: involved in, IEA (86):
- KCNA1 (potassium voltage-gated channel subfamily A member 1)
- MICU1 (mitochondrial calcium uptake 1)
- KCTD3 (potassium channel tetramerization domain containing 3)
- PNPT1 (polyribonucleotide nucleotidyltransferase 1)
- KCTD16 (potassium channel tetramerization domain containing 16)
- GLRA3 (glycine receptor alpha 3)
- KCNS2 (potassium voltage-gated channel modifier subfamily S member 2)
- BCL10 (BCL10 immune signaling adaptor)
- CARD11 (caspase recruitment domain family member 11)
- KCNF1 (potassium voltage-gated channel modifier subfamily F member 1)
- KCNB1 (potassium voltage-gated channel subfamily B member 1)
- KCTD1 (potassium channel tetramerization domain containing 1)
- KCNA3 (potassium voltage-gated channel subfamily A member 3)
- MOSPD2 (motile sperm domain containing 2)
- KCNS3 (potassium voltage-gated channel modifier subfamily S member 3)
- CEP57 (centrosomal protein 57)
- JMJD6 (jumonji domain containing 6, arginine demethylase and lysine hydroxylase)
- KCNG3 (potassium voltage-gated channel modifier subfamily G member 3)
- SHKBP1 (SH3KBP1 binding protein 1)
- KCNA4 (potassium voltage-gated channel subfamily A member 4)
- KCNC3 (potassium voltage-gated channel subfamily C member 3)
- CALHM1 (calcium homeostasis modulator 1)
- ECT2 (epithelial cell transforming 2)
- NLRP6 (NLR family pyrin domain containing 6)
- KCTD4 (potassium channel tetramerization domain containing 4)
- KCTD12 (potassium channel tetramerization domain containing 12)
- KCTD19 (potassium channel tetramerization domain containing 19)
- KCTD6 (potassium channel tetramerization domain containing 6)
- KCNA10 (potassium voltage-gated channel subfamily A member 10)
- KCNA7 (potassium voltage-gated channel subfamily A member 7)
- PYCARD (PYD and CARD domain containing)
- CARD9 (caspase recruitment domain family member 9)
- IKZF4 (IKAROS family zinc finger 4)
- TNFAIP1 (TNF alpha induced protein 1)
- KCNG4 (potassium voltage-gated channel modifier subfamily G member 4)
- A0A8I3NFJ8
- RS1 (retinoschisin 1)
- EHD3 (EH domain containing 3)
- GSDMD (gasdermin D)
- AQP11 (aquaporin 11)
- ALAD (aminolevulinate dehydratase)
- SPAST (spastin)
- PXDN (peroxidasin)
- KCTD18 (potassium channel tetramerization domain containing 18)
- EHD4 (EH domain containing 4)
- KCTD11 (potassium channel tetramerization domain containing 11)
- G3BP2 (G3BP stress granule assembly factor 2)
- BLM (BLM RecQ like helicase)
- TP53BP1 (tumor protein p53 binding protein 1)
- KCNA6 (potassium voltage-gated channel subfamily A member 6)
- BASP1 (brain abundant membrane attached signal protein 1)
- KCNC4 (potassium voltage-gated channel subfamily C member 4)
- KCTD15 (potassium channel tetramerization domain containing 15)
- KCTD8 (potassium channel tetramerization domain containing 8)
- KCNC2 (potassium voltage-gated channel subfamily C member 2)
- KCTD21 (potassium channel tetramerization domain containing 21)
- BEND3 (BEN domain containing 3)
- KCTD13 (potassium channel tetramerization domain containing 13)
- KCNV1 (potassium voltage-gated channel modifier subfamily V member 1)
- POLQ (DNA polymerase theta)
- PRF1 (perforin 1)
- KCNS1 (potassium voltage-gated channel modifier subfamily S member 1)
- KCNG1 (potassium voltage-gated channel modifier subfamily G member 1)
- CHMP2A (charged multivesicular body protein 2A)
- KCNA2 (potassium voltage-gated channel subfamily A member 2)
- TIFA (TRAF interacting protein with forkhead associated domain)
- KCNB2 (potassium voltage-gated channel subfamily B member 2)
- KCTD17 (potassium channel tetramerization domain containing 17)
- NACC2 (NACC family member 2)
- KCNV2 (potassium voltage-gated channel modifier subfamily V member 2)
- KCND2 (potassium voltage-gated channel subfamily D member 2)
- C9 (complement C9)
- COMP (cartilage oligomeric matrix protein)
- KCTD9 (potassium channel tetramerization domain containing 9)
- LETM1 (leucine zipper and EF-hand containing transmembrane protein 1)
- NLRP1 (NLR family pyrin domain containing 1)
- PRNP (prion protein)
- KCTD2 (potassium channel tetramerization domain containing 2)
- KCND3 (potassium voltage-gated channel subfamily D member 3)
- KCTD10 (potassium channel tetramerization domain containing 10)
- KCND1 (potassium voltage-gated channel subfamily D member 1)
- KCNC1 (potassium voltage-gated channel subfamily C member 1)
- EHD1 (EH domain containing 1)
- KCTD5 (potassium channel tetramerization domain containing 5)
- PRND (prion like protein doppel)
- KCNA5 (potassium voltage-gated channel subfamily A member 5)

Further genes annotated to more specific terms (41):
- ACACA (acetyl-CoA carboxylase alpha)
- ACACB (acetyl-CoA carboxylase beta)
- ACOT13 (acyl-CoA thioesterase 13)
- ALDH1A3 (aldehyde dehydrogenase 1 family member A3)
- ALDH9A1 (aldehyde dehydrogenase 9 family member A1)
- ALOX5AP (arachidonate 5-lipoxygenase activating protein)
- APPL2 (adaptor protein, phosphotyrosine interacting with PH domain and leucine zipper 2)
- AQP10 (aquaporin 10)
- AQP2 (aquaporin 2)
- B2M (beta-2-microglobulin)
- CDADC1 (cytidine and dCMP deaminase domain containing 1)
- CRTC1 (CREB regulated transcription coactivator 1)
- CRTC2 (CREB regulated transcription coactivator 2)
- CRTC3 (CREB regulated transcription coactivator 3)
- EVL (Enah/Vasp-like)
- GLS (glutaminase)
- GNMT (glycine N-methyltransferase)
- GRIA3 (glutamate ionotropic receptor AMPA type subunit 3)
- HCN1 (hyperpolarization activated cyclic nucleotide gated potassium channel 1)
- HSD17B10 (hydroxysteroid 17-beta dehydrogenase 10)
- ICAM5 (intercellular adhesion molecule 5)
- KCNJ2 (potassium inwardly rectifying channel subfamily J member 2)
- MCOLN1 (mucolipin TRP cation channel 1)
- MIF (macrophage migration inhibitory factor)
- PKD2 (polycystin 2, transient receptor potential cation channel)
- PKD2L1 (polycystin 2 like 1, transient receptor potential cation channel)
- SAMHD1 (SAM and HD domain containing deoxynucleoside triphosphate triphosphohydrolase 1)
- SCARA5 (scavenger receptor class A member 5)
- SHMT1 (serine hydroxymethyltransferase 1)
- SHMT2 (serine hydroxymethyltransferase 2)
- SIGMAR1 (sigma non-opioid intracellular receptor 1)
- SLC1A5 (solute carrier family 1 member 5)
- SOD2 (superoxide dismutase 2)
- TDO2 (tryptophan 2,3-dioxygenase)
- TK1 (thymidine kinase 1)
- TRPA1 (transient receptor potential cation channel subfamily A member 1)
- TRPM2 (transient receptor potential cation channel subfamily M member 2)
- TRPM7 (transient receptor potential cation channel subfamily M member 7)
- TRPV1 (transient receptor potential cation channel subfamily V member 1)
- USP16 (ubiquitin specific peptidase 16)
- VASP (vasodilator stimulated phosphoprotein)
